GO term: all-trans retinol 3,4-desaturase activity
Species: Macaca mulatta
Database: Gene Ontology annotations
Description: Catalysis of the reaction: all-trans-retinol + 2 H+ + O2 + 2 reduced [adrenodoxin] = all-trans-3,4-didehydro retinol + 2 H2O + 2 oxidized [adrenodoxin].
Identifier: GO:0061896
Parent terms: is a oxidoreductase activity, acting on paired donors, with incorporation or reduction of molecular oxygen
Aspect: molecular function
Evidence codes: IBA biological aspect of ancestor; IEA electronic annotation

Genes annotated directly (1):
- CYP27C1 (cytochrome P450 family 27 subfamily C member 1): enables, IBA; IEA
